HDAC4 (histone deacetylase 4)
Homo sapiens, RegNetwork

Targets (61):
- MMP13 (matrix metallopeptidase 13)
- BCOR (BCL6 corepressor)
- TGIF2 (TGFB induced factor homeobox 2)
- BRMS1 (BRMS1 transcriptional repressor and anoikis regulator)
- MAPK1 (mitogen-activated protein kinase 1)
- RUVBL2 (RuvB like AAA ATPase 2)
- BCL6 (BCL6 transcription repressor)
- NFKB2 (nuclear factor kappa B subunit 2)
- CDKN1A (cyclin dependent kinase inhibitor 1A)
- YWHAG (tyrosine 3-monooxygenase/tryptophan 5-monooxygenase activation protein gamma)
- RECK (reversion inducing cysteine rich protein with kazal motifs)
- ATRX (ATRX chromatin remodeler)
- HDAC9 (histone deacetylase 9)
- PTPA (protein phosphatase 2 phosphatase activator)
- MEF2C (myocyte enhancer factor 2C)
- GCM1 (GCM transcription factor 1)
- SUMO2 (small ubiquitin like modifier 2)
- RFXANK (regulatory factor X associated ankyrin containing protein)
- CIITA (class II major histocompatibility complex transactivator)
- IL10 (interleukin 10)
- MEF2A (myocyte enhancer factor 2A)
- MEF2D (myocyte enhancer factor 2D)
- ZBTB16 (zinc finger and BTB domain containing 16)
- CA9 (carbonic anhydrase 9)
- KLF4 (KLF transcription factor 4)
- YWHAE (tyrosine 3-monooxygenase/tryptophan 5-monooxygenase activation protein epsilon)
- RANBP2 (RAN binding protein 2)
- JUN (Jun proto-oncogene, AP-1 transcription factor subunit)
- CDKN2A (cyclin dependent kinase inhibitor 2A)
- SLC2A4 (solute carrier family 2 member 4)
- VCAM1 (vascular cell adhesion molecule 1)
- RUNX2 (RUNX family transcription factor 2)
- HOXB13 (homeobox B13)
- HDAC4 (histone deacetylase 4)
- MEF2B (myocyte enhancer factor 2B)
- RUNX3 (RUNX family transcription factor 3)
- ATF4 (activating transcription factor 4)
- PTGS2 (prostaglandin-endoperoxide synthase 2)
- PTGES (prostaglandin E synthase)
- RBBP4 (RB binding protein 4, chromatin remodeling factor)
- ANKRD11 (ankyrin repeat domain 11)
- WT1 (WT1 transcription factor)
- MAPK3 (mitogen-activated protein kinase 3)
- HDAC3 (histone deacetylase 3)
- TGIF1 (TGFB induced factor homeobox 1)
- SMAD4 (SMAD family member 4)
- MEGF10 (multiple EGF like domains 10)
- NACC1 (nucleus accumbens associated 1)
- ANKRA2 (ankyrin repeat family A member 2)
- SUMO1 (small ubiquitin like modifier 1)
- REV3L (REV3 like, DNA directed polymerase zeta catalytic subunit)
- NR2C1 (nuclear receptor subfamily 2 group C member 1)
- YWHAZ (tyrosine 3-monooxygenase/tryptophan 5-monooxygenase activation protein zeta)
- VEGFA (vascular endothelial growth factor A)
- CAMK4 (calcium/calmodulin dependent protein kinase IV)
- MAP1S (microtubule associated protein 1S)
- TNFRSF14 (TNF receptor superfamily member 14)
- MECOM (MDS1 and EVI1 complex locus)
- IL5 (interleukin 5)
- CBX5 (chromobox 5)
- NCOR2 (nuclear receptor corepressor 2)
